Gene set: PMC9892899-Table 4.docx-3-ATR ATR
Species: Homo sapiens
Database: Enrichr library Rummagene kinases
Study: PMC9892899
Set type: gene sets mined from supplementary tables of open-access papers
Resource: https://rummagene.com/

Genes (15):
SMO, GATA2, CCND1, TSC2, PMS2, CDKN2A, FBXW7, RAD51, RICTOR, IDH2, MYD88, MAGOH, ERBB2, MET, NTRK1
